Gene set: hsa-miR-4454
Species: Homo sapiens
Database: Harmonizome dataset TargetScan Predicted Nonconserved microRNA Targets
Link: http://www.targetscan.org/cgi-bin/targetscan/vert_70/targetscan.cgi?mirg=hsa-miR-4454
Set type: microRNA
Association: target gene-microRNA associations predicted using nonconserved miRNA seed sequences
Measurement: association by computational motif search

Genes (78):
WDR72, RFPL3, BAG5, ENAH, MVB12B, TMEM248, DLG5, LRRC38, SCLY, ENPP6, DFFB, APBA3, TUBB1, PAX3, RBM47, B3GNT6, EIF4E3, CHLSN, USH1C, BMP8A, NUDT21, GRM1, PDE12, TRAM2, SOX4,
JAG1, ABHD2, CLGN, CMKLR1, HS3ST4, KMT2A, FAM219A, NIPSNAP3A, SGSM2, TRPV6, MATCAP2, AUH, SULT4A1, DNAJC21, MCF2L, MOCS3, CARD8, ARHGAP1, SPP2, USP20, TYW1B, IL10, GK, EML6, C11orf21,
SHC2, PTCH1, CENPN, EIF4A2, PHACTR2, ADRA2B, RHOT2, TMEM217, TLCD2, CAPZA2, COG6, IL18BP, IL1R1, MYLK4, MSI2, APBA2, NKAIN2, SRPK1, GLUD1, GPR75, GRP, CENPO, PPP6R3, RBMXL2, ARAP2,
CSMD1, HUS1, MOSPD1
